Organism: Mus musculus
Source: Mouse Genome Informatics, Mammalian Phenotype annotations of single-gene genotypes

Genes whose perturbation gives this phenotype (1):
- Btnl6 (butyrophilin-like 6): Btnl6<em1.1Ahay>/Btnl6<em1.1Ahay> PMID:32724083

Phenotype: decreased CD4-positive, gamma-delta intraepithelial T cell number
reduced number of a CD4-positive, gamma-delta T cell of the columnar epithelia such as in the gastrointestinal tract; intraepithelial T cells often have distinct developmental pathways and activation requirements
Identifier: MP:0008359
Synonyms: decreased CD4-positive, gamma-delta intraepithelial T lymphocyte number; decreased CD4-positive, gamma-delta intraepithelial T-cell number; decreased CD4-positive, gamma-delta intraepithelial T-lymphocyte number; reduced CD4-positive, gamma-delta intraepithelial T lymphocyte number; reduced CD4-positive, gamma-delta intraepithelial T-cell number; reduced CD4-positive, gamma-delta intraepithelial T-lymphocyte number
Parent terms: is a decreased gamma-delta intraepithelial T cell number; is a abnormal CD4-positive, gamma-delta intraepithelial T cell morphology
